aminoacyl-tRNA deacylase activity
Dictyostelium discoideum, Gene Ontology annotations

The hydrolysis of an incorrectly aminoacylated tRNA.

Identifier: GO:0002161
Synonyms: aminoacyl-tRNA editing activity
Parent terms: is a carboxylic ester hydrolase activity; is a catalytic activity, acting on a tRNA; is a deacylase activity
Child terms with annotated genes: D-aminoacyl-tRNA deacylase activity (1); Gly-tRNA(Ala) deacylase activity (1)
Aspect: molecular function
Evidence codes: IBA biological aspect of ancestor; IEA electronic annotation

Genes annotated directly (3):
- alaS (alanine-tRNA ligase): enables, IBA
- DDB_G0268796 (hypothetical protein): enables, IEA; IBA
- malaS (alanine-tRNA ligase): enables, IBA

Genes annotated directly: enables, IEA (7):
dtd, ileS, leuS, mileS, mleuS, valS1, valS2
